ZNF614 (zinc finger protein 614)
Homo sapiens, ChEA3 tissue library, colon

Content: genes co-expressed with the factor in samples of this tissue

Co-expressed genes (300):
MOCS3 DHX57 ZNF776 DNAJC27 RMP64 ORC2 CENPL ZSCAN12 WDR89 MCM8 ZNF616 DDX52 ZNF639 MTPAP GPR155 TTBK2 RASAL2 CEP97 ABI2 VIRMA PM20D2 FAM111B WDR5B ZNF695 SLC16A12
GPALPP1 FBXO5 DGKE TPM3P9 ZNF772 PRR11 OBI1 ZNF571 KNOP1 DDX18 ERCC4 DBT KBTBD7 CCT6A2P SCG3 IGFL4 FKTN ZNF416 ZNF16 PNO1 FAM149B1 CHML MSH6 ZNF565 RP5-1021I20.4
SHQ1 TAOK1 IFT38 PLEKHM3 ZNF470 PCDHB13 CPSF2 TTL RSRC1 RLIM CEP78 RAD9B ZNF365 LRRC37BP1 POLK DIAPH3 ZNF587B RPGRIP1L SLC9A7 PHAX ZNF780B RP5-1063M23.3 ZNF17 ZNF551 QTRT2
PUS7L METTL16 EEF1AKMT3 ICE2 ZC3H6 GOLGA2P11 NIFK ZNF14 FBXO27 SLC16A10 KICS2 HACD1 THUMPD1 RP11-515E23.1 RPL7L1P10 ABRAXAS1 ZNF486 FAM204A NUDCD2 MATR3 RP11-646I6.3 DCLRE1C ZNF605 GNB5 USP49
PHF6 RBL1 ZNF530 RP11-453N18.1 ARGFXP2 MEMO1 YIPF6 PRDM5 USP37 ZNF599 LINC00680 BEND6 SRGAP2C BRD3OS TRPM3 GSTCD GTPBP10 DNAJC18 MED28 PARPBP GTF2IP7 ZNF812P ZNF619 HAUS6 CEP89
CTD-2311M21.2 ALG10B RBM28 ZNF525 UBA2 ANKRD18EP ZNF200 CLASP2 OPRD1 ZNF548 MKRN3 EVI5 ZFP30 TTC34 PLAG1 NLN BEST3 POLR3C RP11-177B4.1 RBSN BX004987.1 SMIM11 HDIP1 CUL5 TSPYL3
SERAC1 ZBTB35 ZNF529 ZNF555 RICTOR HBS1L LRRC37B ZNF765 METTL8 SRRD SP4 RAB21 ANAPC1 EXOSC6 CTD-2568A17.1 MED17 CC2D2B GTF3C4 DHX8 AUNIP CCDC88A ANKRD20A19P MCFD2 GVQW1 AMZ1
TPRXL FAR2P1 SLC35B4 SMIM8 CH17-472G23.2 MYO1H ADSL KIAA1958 KCNJ14 EIF2AK2 NANP CECR7 SBF2 BBX PFN1P2 RXYLT1 CDIN1 ZNF281 CEP41 SMAD5 RP11-113D6.10 ZNF891 CCDC144NL ZNF419 DUXAP9
TRIM59 NKAPD1 DUXAP7 FAM151B HCAR1 ESRRG DNAJB13 CDC40 MPHOSPH9 SCHIP1 SH3TC2 SOX5 ERICH3 ZNF441 CCDC81 HYCC1 DNAH9 TET1 RAD51D ZNF37A ZNF233 WDR35 CFL1P1 WHAMMP3 ACTR3B
PYGO1 CCDC127 NEB WHAMMP2 SMC2 ESCO2 LCLAT1 PAXIP1 ZSCAN29 KIF27 ZNF594 RP11-484L7.2 UIMC1 FYTTD1 TMC3 FAM47E RPL7L1 ZNF385C LASP1NB ANKRD20A5P ZNF611 NDUFAF5 MAPDA ZNF621 PDP2
KIAA1549 SLC47A2 NUP155 HOMER2 SRPK2 DNTTIP2 XRCC2 OSBPL6 ICE1 IGSF5 UBXN7 DDX19A SEPTIN14P19 KCTD18 BEAN1 XPO4 ZNF280C ZBTB26 MTMR9 OVOS2P SIGLEC15 LRRC37A17P FAM161A IPO5 TUNAR
CA6 RCN2 TTC6 ZNF813 SCART1 RAB11FIP2 GMPS DSTYK ZNF667 SKP2 FAM217B TP53RK AP3B2 HEPHL1 CHRNA5 FGGY SEC14L5 PAPOLG THAP12 STK3 PCDHB16 SUZ12P1 EXO5 ITPRIPL1 POGK
